Cancer cell, Kidney, Recurrent renal cell carcinoma
Homo sapiens, CellMarker 2.0

Cell Ontology: CL:0001064
Papers: Single-cell transcriptomics reveals a low CD27 T cell infiltrating state mediated by fibroblasts in recurrent renal cell carcinoma +. Journal for immunotherapy of cancer 2022 (PMID 35121646)
Tissue: Kidney
Condition: Recurrent renal cell carcinoma

Marker genes (2):
- CA9 (carbonic anhydrase 9): experiment (PMID 35121646)
- COXFA4L2 (cytochrome c oxidase hypoxia associated subunit FA4L2): experiment (PMID 35121646)
